Gene list: PE(20:4(8Z,11Z,14Z,17Z)/20:3(8Z,11Z,14Z))
Species: Homo sapiens
Database: Harmonizome dataset HMDB Metabolites of Enzymes
Link: http://www.hmdb.ca/metabolites/HMDB09431
Set type: metabolite
Association: protein-metabolite associations by manual literature curation
Measurement: association by literature curation

Genes (42):
ABHD4, ATP10A, ATP10B, ATP10D, ATP11A, ATP11B, ATP11C, ATP8A1, ATP8A2, ATP8B1, ATP8B2, ATP8B3, ATP8B4, ATP9A, CEPT1, NAPEPLD, PEBP1, PEBP4, PEMT, PISD, PLA2G10, PLA2G12B, PLA2G1B, PLA2G2D, PLA2G2E,
PLA2G2F, PLA2G3, PLA2G4A, PLA2G4B, PLA2G5, PLA2G6, PLD1, PLD2, PLD3, PLD4, PLSCR1, PLSCR2, PLSCR3, PLSCR4, PLSCR5, PLTP, SELENOI
